Organism: Arabidopsis thaliana
Source: miEAA, miRBase Family precursor

microRNAs (4):
- ath-MIR5635a
- ath-MIR5635c
- ath-MIR5635b
- ath-MIR5635d

microRNA set: MIR5635
